GO term: smooth muscle cell differentiation
Species: Xenopus tropicalis
Database: Gene Ontology annotations
Description: The process in which a relatively unspecialized cell acquires specialized features of a smooth muscle cell; smooth muscle lacks transverse striations in its constituent fibers and are almost always involuntary.
Identifier: GO:0051145
Synonyms: nonstriated muscle cell differentiation
Parent terms: is a muscle cell differentiation
Aspect: biological process
Evidence codes: IBA biological aspect of ancestor; IEA electronic annotation

Genes annotated directly (1):
- myocd (myocardin): acts upstream of or within, IEA | involved in, IBA

Genes annotated directly: involved in, IBA (4):
mrtfa, mrtfb, myos, tmem204
